regulation of canonical Wnt signaling pathway
Homo sapiens, Harmonizome dataset GO Biological Process Annotations 2025

Any process that modulates the rate, frequency, or extent of the Wnt signaling pathway through beta-catenin, the series of molecular signals initiated by binding of a Wnt protein to a frizzled family receptor on the surface of the target cell, followed by propagation of the signal via beta-catenin, and ending with a change in transcription of target genes. (Gene Ontology, GO_0060828)

Link: http://amigo.geneontology.org/amigo/term/GO:0060828
Set type: biological process
Association: gene-biological process associations from curated gene annotations
Measurement: association by literature curation

Genes (217):
ADGRA2, AMER1, AMER2, AMER3, AMFR, ANKRD6, APOE, APP, ATP6AP2, AXIN1, AXIN2, BAMBI, BICC1, BMAL1, BMP2, BTRC, CAPRIN2, CAV1, CCAR2, CCDC88C, CCNY, CCNYL1, CCNYL1B, CDH15, CDK14,
CHD8, COL1A1, CORIN, CSNK1A1, CSNK1A1L, CSNK1D, CSNK1E, CSNK1G1, CSNK1G2, CSNK1G3, CTNND2, CYLD, DAAM2, DAB2, DAB2IP, DACT1, DACT3, DAPK3, DDIT3, DDX3X, DKK1, DKK2, DKK3, DKK4, DKKL1,
DRAXIN, EGF, EGFR, EMD, FAM53B, FGFR2, FOLR2, FRAT1, FRMD8, FRZB, FUZ, FZD6, FZD7, FZD9, GID8, GLI1, GLI3, GNAQ, GPC3, GPC5, GPRC5B, GREM1, GSK3A, GSK3B, GSKIP,
HDAC1, HECW1, HHEX, IGFBP1, IGFBP2, IGFBP4, IGFBP6, ILK, INVS, JADE1, JRK, JUP, KANK1, KREMEN1, LATS1, LATS2, LGR4, LGR5, LGR6, LIMD1, LMBR1L, LRRK1, LRRK2, LYPD6, LZTS2,
MAD2L2, MCC, MDK, MESP1, MLLT3, NFKB1, NHERF1, NKD1, NKD2, NKX2-5, NOG, NOTUM, NPHP3, NPHP4, NPPA, NRARP, OTUD5, OTULIN, PDZD2, PFDN5, PLEKHA4, POU5F1, PPM1A, PPM1B, PPM1N,
PPP1CA, PPP2R3A, PRDM15, PRICKLE1, PRKN, PROC, PSEN1, PTK7, PTPRU, RBMS3, RBX1, RECK, RNF14, RNF146, RNF220, RPS12, RSPO1, RSPO2, RSPO3, RSPO4, RUVBL1, RUVBL2, SBNO1, SCEL, SCYL2,
SDHAF2, SEMA5A, SFRP1, SFRP2, SFRP4, SFRP5, SHISA6, SIAH2, SLC25A23, SMAD4, SMURF2, SNAI2, SOST, SOX13, SOX17, SOX2, SOX4, SOX9, SPIN4, STK11, STK24, STK4, TBL1X, TBL1XR1, TBX18,
TCF7L2, TGFB1, TLE1, TLE2, TLE3, TLE4, TLE5, TLE6, TLE7, TMEM131L, TMEM170B, TMEM196, TMEM198, TMEM278, TMEM64, TMEM88, TMEM9, TNKS, TNKS2, TNN, TPBG, TPBGL, TRPM4, UBAC2, UBE2B,
UBR5, USP34, USP47, USP8, VCP, WLS, WNK1, WNK2, WNT11, WNT3A, WNT5A, WWTR1, XIAP, ZBED3, ZEB2, ZNF703, ZNRF3
